# PMC7090014-41598 2020 61738 MOESM6 ESM.xlsx-JOvsJT DEG up-KO Name

Organism: Homo sapiens
Source: Enrichr library Rummagene signatures
Set type: gene sets mined from supplementary tables of open-access papers
Resource: https://rummagene.com/

Labelled up (1112):
A2M, AAAS, AADAC, AASDH, ABCB1, ABCB8, ABCC12, ABCF1, ABCF2, ABCF2-H2BK1, ABCG2, ABHD10, ABHD12, ABHD2, ACAA2, ACAD8, ACHE, ACOT7, ACP5, ACSF3, ACTA2, ACVR2B, ADAMTS3, ADAMTS5, ADCY7,
ADGRL1, ADGRL2, ADORA1, ADPRM, AFF3, AGXT, AIF1, AIMP2, AKAP1, AKAP13, AKT1, ALDH5A1, ALDH7A1, ALG1, ALG11, ALG13, ALG14, ALG1L2, ALG6, ALKBH1, ALKBH2, ALKBH8, ALOX15B, AMPH, ANGPT4,
ANLN, ANXA1, ANXA3, AP2B1, AP2S1, AP4B1, AP4S1, AP5B1, APEX2, APOD, APOL1, APOL2, AQR, ARAP1, ARF1, ARF4, ARF6, ARFGAP1, ARFRP1, ARGLU1, ARL4A, ARL5B, ARMC1, ARNT, ARPC2,
ARPC3, ART1, ASB1, ASB16, ASB3, ASCC1, ASCC2, ATG12, ATG3, ATP2A1, ATP2A2, ATRIP, ATXN10, ATXN7L3, AUH, AURKA, AURKAIP1, AVPR2, B3GALNT2, B3GNT5, B4GALT1, BACE1, BAD, BAG1, BAG4,
BARD1, BATF, BBS12, BCL2, BFAR, BFSP1, BICD1, BIRC5, BMPR2, BNIP1, BNIP2, BOK, BRAF, BRCC3, BRD3, BRD8, BRF2, BRPF3, BTBD10, BTD, BTN1A1, BUB1, BUD23, C1GALT1, CA4,
CACNA1E, CACNA2D1, CACNB4, CAMK1, CAMK2B, CAMKK2, CAMKMT, CANT1, CANX, CAPN1, CAPN7, CARD11, CASK, CASP2, CASR, CAV3, CBL, CBR1, CCL20, CCN1, CCNA2, CCNB1, CCND2, CCNE1, CCNG2,
CCNH, CCNT1, CCR5, CCSAP, CCT8, CD209, CDC20, CDC42, CDC6, CDCA8, CDH13, CDH20, CDK5, CDK5R1, CDK5RAP2, CDO1, CDT1, CEBPG, CELSR3, CENPI, CENPQ, CEP120, CEP162, CEP55, CEP70,
CEPT1, CES2, CFH, CFL1, CHD1, CHEK1, CHEK2, CHERP, CHMP7, CHST11, CHST12, CHST15, CHST2, CHST3, CHURC1-FNTB, CKS1B, CLCN2, CLCN6, CLK1, CLTC, CLYBL, CMC1, CMC2, CNTN2, CNTN4,
CNTNAP2, COASY, COLEC11, COPE, COQ3, COQ5, COQ7, COX10, COX11, COX19, COX7B, COX7C, COX8A, COXFA4, CPD, CPS1, CPT1A, CPT2, CRBN, CRTAP, CSK, CSPG4, CSTF1, CTBS, CTDSPL2,
CTH, CTNNB1, CTNS, CTSA, CTSB, CTSC, CTSD, CTSZ, CUL3, CUL5, CWC22, CWC27, CYB561, DAB2, DAPK1, DCAF10, DCAF13, DCAF4, DCAF4L1, DCAF4L2, DCK, DCP1A, DCTN1, DCTN2, DCTN5,
DCXR, DDHD1, DDX1, DDX39A, DECR2, DEGS1, DGAT1, DGAT2, DHRS13, DHRSX, DHX29, DHX30, DHX32, DLG1, DMBT1, DMD, DMGDH, DMRT2, DNAJA3, DNAJB11, DNAJB12, DNAJB5, DNAJB9, DNAJC1, DNAJC14,
DNAJC16, DNAJC17, DNAJC22, DNAJC28, DNAJC3, DNAJC4, DNAJC5, DNAJC7, DNAJC8, DNASE2, DNM1L, DNMBP, DNMT3B, DNPEP, DOHH, DPM3, DSE, DSN1, DUS1L, DUS2, DVL1, DVL1P1, EBP, ECE1, ECHDC1,
ECHS1, ECSIT, EDA, EDF1, EEF1A1, EEF1A1P5, EEF1D, EIF1AD, EIF2D, EIF2S2, EIF2S3, EIF2S3B, EIF4E, EIF4EBP2, EIF5A, EIF5AL1, EIF6, ELK3, ELL, ELOB, ELOVL1, ELOVL6, ELOVL7, ELP2, ELP4,
ENDOG, ENPP2, ENPP5, EP400, EPHX1, EPO, EPS15, EPS8, ERI2, ERO1A, ETHE1, EVPL, EXT2, EZR, F2, FAAH, FAAP24, FANCC, FBXL14, FBXL18, FBXL3, FBXL5, FBXO11, FBXO34, FBXO4,
FBXO6, FBXW8, FCER1G, FDPS, FDXR, FGD3, FGFR1, FIGLA, FKBP1A, FKBP1C, FKBP8, FLNA, FMN2, FN1, FNTA, FNTB, FRG1, FST, FTH1, FUCA1, FUNDC1, FUT8, G3BP1, GABPB1, GADD45A,
GALR2, GAMT, GANAB, GANC, GART, GBF1, GCLC, GCNT1, GCNT4, GDE1, GEMIN4, GEMIN8, GFI1, GGH, GNAL, GNAQ, GNB1, GNB4, GNPAT, GNPTAB, GNS, GOLGA1, GOT1, GPAA1, GPATCH1,
GPATCH2, GPC4, GPC6, GPD1, GPKOW, GPR161, GPR39, GPR63, GPR75-ASB3, GPRC5A, GPSM2, GPX4, GRHPR, GRIA1, GRID1, GRID2, GRIK2, GRIN2A, GRIN2C, GRM4, GSTK1, GTF3A, GZMB, GZMH, HABP2,
HACL1, HADHA, HADHB, HAUS2, HAUS4, HAUS6, HDAC11, HDAC3, HEMK2, HERC1, HES1, HGF, HHEX, HLCS, HM13, HMGB1, HMGCR, HMGXB4, HNRNPR, HOGA1, HOMER1, HOOK2, HOXA10, HPSE, HRAS,
HS3ST6, HSD17B10, HSD17B2, HSD17B4, HSPA4, HSPB8, HUS1, HYOU1, ID2, IGF1, IL1RAP, IL4I1, IMP4, ING2, ING4, INO80E, INSR, INTS8, INTS9, IPPK, IRF6, IRF7, ISL2, IST1, ITGA3,
ITGA6, ITGA8, ITGB5, ITGB6, ITPR1, ITPR2, JAZF1, JDP2, JUP, KATNA1, KBTBD2, KCNAB1, KCND2, KCNH1, KCNH5, KCNJ2, KCNK2, KCNK5, KCNMA1, KCNQ2, KGD4, KHK, KIF14, KIF23, KITLG,
KLC1, KLF5, KLHL15, KLHL21, KLHL26, KLHL6, KLHL8, KMT5A, KPNA2, KRIT1, KRR1, KSR2, KTI12, LAMB1, LAMB2, LAMC3, LAP3, LARP7, LDB1, LEMD3, LGR6, LHCGR, LHPP, LIN28A, LLGL1,
LMNA, LMNB1, LNPEP, LPL, LRP2, LRRC49, LSG1, LSM1, LSM2, LSM7, LTBP1, LTV1, LUC7L2, LY75, LY75-CD302, M6PR, MAD2L2, MAK, MAN2B2, MANEA, MAP7, MAP9, MAPK7, MAPK8, MARCKS,
MARK1, MARVELD2, MASP1, MBD3, MCAT, MCM2, MCOLN2, MED1, MED17, MED18, MED24, MED25, MED29, MED7, MEF2C, MELK, METTL6, MFGE8, MGAT2, MGAT5B, MGLL, MINPP1, MIS12, MLH1, MLST8,
MLX, MLYCD, MMP11, MMP16, MNAT1, MOGS, MOS, MOV10, MRPL46, MRPS23, MRPS27, MRPS33, MRPS35, MSH3, MSL1, MTERF1, MTHFS, MTMR14, MTPAP, MTRR, MTX1, MUS81, MUTYH, MYL4, MYL6,
MYLK, MYO5A, MYO6, N4BP2, NAGLU, NAGS, NAMPT, NASP, NAXD, NDEL1, NDST1, NDST2, NDUFA11, NDUFA12, NDUFA5, NDUFA6, NDUFA7, NDUFA8, NDUFAF6, NDUFB8, NDUFB9, NDUFV1, NDUFV2, NECTIN3, NEDD1,
NEDD8, NEIL3, NEURL4, NFKBIA, NFKBIE, NFKBIL1, NFKBIZ, NFYA, NFYB, NID1, NIP7, NIT2, NLN, NMD3, NMNAT1, NMUR1, NOB1, NODAL, NOM1, NOP56, NOP58, NOP9, NOS1, NOSIP, NPC1,
NPFFR2, NPM3, NPR3, NPY4R, NPY4R2, NR1D2, NRBP1, NRF1, NRG1, NSD1, NSUN2, NTN1, NUDT16, NUP188, NUP37, NUP43, NUP85, NXN, OCLN, OIP5, OPA1, OPN3, ORAI1, ORAI2, ORC2,
ORC3, ORC4, ORC5, OTX1, PAIP1, PAK2, PAPSS1, PARD3, PARN, PAX2, PAX8, PBX2, PBX3, PCDH15, PCIF1, PCNA, PDCD10, PDCD4, PDE12, PDE3B, PDE4A, PDE7A, PDGFA, PDGFRB, PDHX,
PDIA5, PDK1, PDP1, PDPK1, PDPK2P, PDSS1, PDSS2, PECR, PET100, PEX10, PEX14, PEX16, PEX19, PEX3, PFDN1, PFDN4, PFKFB1, PFKFB4, PHB1, PHB2, PHF20, PHF5A, PHLPP1, PHPT1, PIF1,
PIGK, PIGM, PIGT, PIGY, PIN1, PIN4, PITX1, PITX2, PITX3, PKD1L2, PKDCC, PKN1, PKP1, PLA2G15, PLD6, PLK1, PLK2, PLOD3, PLP1, PM20D1, PMCH, PMCHL1, PMCHL2, PMF1, PMF1-BGLAP,
PMVK, PNPLA8, POC5, POLA2, POLD3, POLH, POLK, POLN, POLR1F, POMK, POP5, PPIG, PPIL3, PPIL6, PPME1, PPP1R3A, PPP1R9B, PPP2R3A, PPP6C, PPWD1, PREP, PREX1, PREX2, PRF1, PRKCD,
PRKCH, PRKG1, PRMT1, PRMT7, PRMT8, PROKR1, PROM1, PRPF31, PSMA1, PSMA4, PSMA6, PSMB3, PSMB4, PSME3, PSTPIP1, PTAR1, PTGER2, PTGES3, PTGFRN, PTP4A2, PTPRU, PTTG1, PTTG2, PTTG3P, PUDP,
PUM3, PXN, QTRT2, RAB11A, RAB11B, RAB18, RAB1A, RAB21, RAB32, RAB33A, RAB37, RAB4B, RAB5C, RAB6A, RAB6C, RAB6D, RAB7A, RAB8B, RAB9B, RABEP1, RABGGTA, RABGGTB, RAC1, RAD51, RAD54L2,
RANBP1, RANBP3, RANGAP1, RAP1A, RAP1B, RAP1BL, RASD1, RASGRP2, RASL11B, RASSF1, RBBP6, RBM4, RCC1, RCL1, RDH10, RDH12, RDH16, REV1, RFT1, RFXANK, RFXAP, RGMA, RGS14, RHEB, RHOBTB3,
RHOC, RIOX1, RNASEH2A, RNF111, RNF121, RNF146, RNF152, RNF19A, RNF26, RNF8, RNMT, RNPEPL1, ROBO2, RP1, RPF2, RPH3AL, RPP25, RPP38, RRM1, RRM2, RRP36, RRP8, RRP9, RRS1, RSF1,
RYK, RYR2, SAP30, SARDH, SCML4, SCPEP1, SCRIB, SCYL3, SEC24B, SEC61A1, SEMA3F, SENP7, SEPSECS, SEPTIN10, SETDB1, SETDB2, SF3B6, SFRP2, SGTA, SH2D4A, SH3BP2, SHC2, SHQ1, SIAE, SIAH2,
SIGIRR, SLBP, SLC16A6, SLC17A5, SLC1A5, SLC22A23, SLC25A38, SLC25A42, SLC25A43, SLC25A44, SLC35A2, SLC35A4, SLC35A5, SLC35B1, SLC35E1, SLC35E3, SLC35F5, SLC35H1, SLC37A4, SLC38A10, SLC38A9, SLC43A3, SLC45A3, SLC4A7, SLC52A3,
SLC6A3, SMARCAD1, SMG9, SMPD3, SMPD4, SMU1, SNAP23, SNAP29, SNAPC1, SNAPC3, SNRK, SNRNP25, SNRPA, SNRPA1, SNRPB2, SNX14, SNX20, SNX27, SOCS5, SP8, SPART, SPATA2, SPG21, SPICE1, SPPL3,
SPTB, SRC, SRP19, SRP72, SRPK1, SRSF10, SRSF3, SSR2, SSRP1, ST3GAL1, ST3GAL3, ST8SIA2, STAM, STAT1, STAU1, STIM1, STIP1, STK16, STMN1, STX11, STX4, STXBP5, STYK1, SULT2B1, SUOX,
SUZ12, SV2A, SVIL, SYK, SYNE2, TACR1, TACR3, TAF10, TAF4, TAF5, TAF6, TAF8, TARBP2, TBC1D5, TBK1, TBX19, TBXA2R, TDP2, TDRD5, TEC, TECPR1, TEF, TEFM, TESK1, TFCP2,
TFDP1, TFDP3, TFEB, TGFBR2, TGM2, THOC1, THOC3, THTPA, TIAM1, TIGAR, TIMM10B, TIMM17A, TIMM44, TLR3, TMA16, TMEM126A, TMEM70, TMOD1, TMPRSS2, TMPRSS3, TMX3, TNNC2, TNNT2, TNPO1, TNPO2,
TNS1, TOB1, TOMM20, TOMM34, TOMM40, TOMM7, TOP1, TPM3, TRAF2, TRHDE, TRIB3, TRIM35, TRIM36, TRIM39, TRIM46, TRIM62, TRIM71, TRPC7, TRPM1, TRPV6, TSEN54, TSHB, TSPAN1, TSPAN15, TSPAN2,
TSPAN33, TSPAN5, TSPO, TSR1, TTC3, TTF2, TTLL7, TUBB, TUT1, TXNDC12, TYR, TYRP1, TYW1, TYW1B, TYW3, U2SURP, UBC, UBR3, UBR7, UBTF, UCHL1, UFM1, UMPS, URB1, URI1,
USE1, USP43, USP47, UTP11, VAV1, VDAC1, VDAC2, VIPR2, VKORC1, WASF2, WASHC3, WBP1, WEE1, WSB1, XBP1, XK, XPA, XRCC2, YES1, YJU2B, YKT6, YWHAE, ZAR1, ZBTB11, ZBTB2,
ZBTB34, ZBTB39, ZBTB41, ZBTB7A, ZCRB1, ZFYVE1, ZIC3, ZIC5, ZMAT3, ZMAT5, ZNRF3, ZYX

Study: PMC7090014
